Organism: Rattus norvegicus
Source: Gene Ontology annotations
Aspect: molecular function
Evidence codes: IBA biological aspect of ancestor; IEA electronic annotation; ISO sequence orthology

Genes annotated directly (2):
- Ch25h (cholesterol 25-hydroxylase): enables, IBA
- Msmo1: enables, IEA; IBA; ISO

GO term: C-4 methylsterol oxidase activity
Catalysis of the reaction: 4,4-dimethyl-5alpha-cholest-7-en-3beta-ol + 6 Fe(II)-[cytochrome b5] + 5 H+ + 3 O2 = 4alpha-carboxy-4beta-methyl-5alpha-cholest-7-ene-3beta-ol + 6 Fe(III)-[cytochrome b5] + 4 H2O.
Identifier: GO:0000254
Synonyms: 4-methylsterol oxidase activity
Parent terms: is a oxidoreductase activity, acting on paired donors, with incorporation or reduction of molecular oxygen, another compound as one donor, and incorporation of one atom of oxygen
